Organism: Homo sapiens
Source: Harmonizome dataset DisGeNET Gene-Disease Associations
Set type: disease
Association: gene-disease associations curated from genetic association studies
Measurement: genetic association by data aggregation from genome-wide association and other genetic association studies

Genes (19):
GUCY2C, SULT1E1, IL10, ACTG1, CD14, GUCA2A, ACTBL2, SLC9A3, ACTG2, TBCA, EMD, FHL5, POTEM, SERPINA3, MAP3K8, ACOT7, TNFRSF11B, LTF, GUCA2B

Gene list: Traveler'S Diarrhea
Link: https://www.disgenet.org/browser/0/1/0/C0277528
